Organism: Homo sapiens
Source: Harmonizome dataset HuBMAP ASCT+B Annotations
Set type: cell type
Association: gene-cell type associations from curated genetic association studies
Measurement: association by various assays and literature curation

Genes (13):
CR1, ITGAM, PGLYRP1, FCGR1A, SPN, MMP9, FCN1, ORM1, S100A12, CEACAM8, PLAUR, FUT4, ANPEP

Set: Bone marrow_CT2_neutrophil
Link: http://purl.obolibrary.org/obo/CL_0000775
